Set: MP:0010300 increased skin tumor incidence
Species: Mus musculus
Database: Enrichr library MGI Mammalian Phenotype 2017
Set type: genes associated with a phenotype

Genes (18):
Apc, Cdkn1a, Eaf2, Bap1, Mlh1, Msh2, Msh6, Ndrg2, Nqo1, Nqo2, Plcd1, Pold1, Polh, Ppard, Ptch1, Rnf8, Tnk1, Trp53
